microRNA set: Rbm38
Species: Mus musculus
Database: miEAA, NPInter mature

microRNAs (8):
mmu-miR-128-3p, mmu-miR-133a-3p, mmu-miR-200b-3p, mmu-miR-200c-3p, mmu-miR-31-3p, mmu-miR-33-3p, mmu-miR-429-3p, mmu-miR-598-3p
